Organism: Mus musculus
Source: miEAA, GO Annotations indirect mature

microRNAs (14):
- mmu-miR-1192
- mmu-miR-1264-3p
- mmu-miR-132-3p
- mmu-miR-204-5p
- mmu-miR-212-3p
- mmu-miR-21a-5p
- mmu-miR-320-3p
- mmu-miR-338-5p
- mmu-miR-344d-3p
- mmu-miR-344e-3p
- mmu-miR-369-3p
- mmu-miR-374b-5p
- mmu-miR-410-3p
- mmu-miR-495-3p

microRNA set: negative regulation of cysteine-type endopeptidase activity involved in apoptotic signaling pathway (GO:2001268)
